PIK3C2A
Homo sapiens, miEAA, NPInter mature

microRNAs (37):
- hsa-miR-1179
- hsa-miR-1256
- hsa-miR-1321
- hsa-miR-133a-3p
- hsa-miR-133b
- hsa-miR-134-5p
- hsa-miR-135a-5p
- hsa-miR-135b-3p
- hsa-miR-143-3p
- hsa-miR-182-3p
- hsa-miR-18a-3p
- hsa-miR-196a-3p
- hsa-miR-196b-3p
- hsa-miR-2113
- hsa-miR-2115-3p
- hsa-miR-219a-1-3p
- hsa-miR-223-3p
- hsa-miR-26b-3p
- hsa-miR-3118
- hsa-miR-3120-3p
- hsa-miR-3162-5p
- hsa-miR-3174
- hsa-miR-376a-5p
- hsa-miR-4314
- hsa-miR-4328
- hsa-miR-448
- hsa-miR-4782-3p
- hsa-miR-499a-3p
- hsa-miR-510-5p
- hsa-miR-576-3p
- hsa-miR-590-3p
- hsa-miR-620
- hsa-miR-630
- hsa-miR-653-5p
- hsa-miR-6766-3p
- hsa-miR-9-3p
- hsa-miR-943
